KCNH8 IDG ionchannel ARCHS4 coexpression
Homo sapiens, Enrichr library ARCHS4 IDG Coexp

Set type: genes whose expression correlates most with the named gene across public RNA-seq samples
Resource: http://amp.pharm.mssm.edu/archs4

Genes (299):
ABAT, ABI2, AC007347.1, AC007881.4, AC107982.4, AC129778.2, ACSL6, ADGRL3, AFDN, AGAP1, AKAP6, AKAP9, AKT3, ANK2, ANK3, ANKRD36, ANKS1B, APBA2, APBB1, APC2, APLP1, ARHGAP21, ARHGEF7, ARK2C, ASTN1,
ATCAY, AUTS2, B3GAT1, BAZ2B, BRSK2, C11orf91, C14orf132, C22orf42, CACNA1B, CACNA1E, CAMK1D, CAMK2B, CASTOR3P, CBFA2T2, CCDC177, CCDC40, CCDC88A, CCNI, CDK20, CELF3, CELF5, CELSR3, CH17-262O2.2, CHD9, CHIAP2,
CHPT1, CIBAR1, CLASP1, CLIP3, CNDP1, CNTFR, CNTNAP4, CORO2B, CPLANE1, CPT1C, CRMP1, CSRNP3, CTNNA2, CTNND2, DAAM1, DCC, DCLK1, DCLK2, DDX18P5, DLG2, DNAAF9, DPP10, DPP6, DPYSL2, DPYSL3,
DPYSL4, DPYSL5, DRAXIN, DRC5, DRP2, DYNC2I1, ELAVL3, ELAVL4, EPB41L4A, EPHA5, ERMN, FAM161B, FAM171A2, FAM228B, FAM241B, FBXW7, FEZ1, FMNL2, FRG1HP, FZD3, GAL3ST4, GATD1, GDAP1L1, GDPD1, GFOD2,
GJD2, GLRA3, GNAO1, GNAZ, GNG4, GPC2, GPR173, GPR37, GREB1L, GRIA2, GS1-393G12.13, GTF2H2, HINT1, HNRNPA1P40, HRH3, HSDL1, INA, IRX2, JAKMIP2, JPH4, KALRN, KAT6B, KATNAL1, KIDINS220, KIF1B,
KIF21A, KIF21B, KIF3A, KIF3C, KIF5C, KIRREL3, KLC1, LONRF2, LPAL2, LRRC49, LRRC4C, LRRC7, LRTM2, MAB21L3, MAGED4B, MAGEE2, MAGEF1, MAGI2, MAP1B, MAP2, MAP4K4, MAP6, MAPK10, MAPT, MATCAP1,
MEIS3, MLLT11, MOBP, MTURN, MUM1, MVB12B, MYEF2, MYT1, MYT1L, NACAD, NBEA, NCAM1, NCAN, NDRG4, NDST3, NEDD4L, NFASC, NGRN, NKAIN4, NLGN2, NOVA1, NPM1P17, NREP, NSG2, NTRK3,
OPALIN, OR7E94P, OR9Q1, PAAF1, PAK3, PAK5, PATE4, PCBP4, PCCA, PCDH17, PCDH20, PCDHB16, PCLO, PGAP1, PGM2L1, PGM5P2, PHACTR3, PHF21B, PHIP, PLEKHH1, PLP1, POU2F2, POU3F3, POU3F4, POU4F2,
PRRT2, PSD2, PSMD12P1, PTMS, PTPN5, PTPRD, PURG, RALGPS1, RASAL2, RBFOX2, RBFOX3, RBM25, RFX3, ROGDI, RP1-313L4.4, RP11-108A14.2, RP11-346I3.2, RP11-366M4.17, RP11-397G17.1, RP11-44D5.1, RP11-477G18.2, RP11-563H6.1, RP3-403A15.5, RPS15AP9, RPS24P6,
RPS6KL1, RUFY3, SAMD14, SBK1, SCD5, SCN1A, SCN3A, SCN3B, SCRT2, SEMA5B, SEPTIN3, SEPTIN4, SETBP1, SHC3, SHISA7, SKOR1, SLAIN1, SLCO1A2, SLIT1, SLITRK1, SMIM10L2B, SNTG1, SOX11, SOX4, SPAG9,
SRCIN1, SRGAP3, SRRM3, SS18L1, ST18, ST8SIA2, STMN1, STMN2, STMN4, STOX2, STXBP5L, SYT1, SYT11, TAFA5, TAGLN3, TCAF1, TENM4, TFAP2B, THAP6, TIA1, TMEM35A, TMTC4, TMUB2, TPM4P1, TRIM2,
TRIM46, TTC3, TTC9B, TTLL7, TUB, TUBA1A, TUBB2B, UBE2QL1, UCHL1, UNCX, USP42, WDR17, ZC2HC1A, ZC3H13, ZNF197, ZNF292, ZNF462, ZNF48, ZNF532, ZNF74, ZNF785, ZNF853, ZRSR2, ZSCAN18
